N(1)-acetylpolyamine oxidase activity
Arabidopsis thaliana, Gene Ontology annotations

Catalysis of the reaction: N(1)-acetylspermine + O2 + H2O = 3-acetamidopropanal + spermidine + H2O2. Also converts N(1)-acetylspermidine to putrescine, and N(1),N(12)-diacetylspermine to N(1)-acetylspermidine.

Identifier: GO:0052903
Parent terms: is a polyamine oxidase activity
Aspect: molecular function
Evidence codes: EXP inferred from experiment; IEA electronic annotation

Genes annotated directly (4):
- PAO5 (polyamine oxidase 5): enables, EXP PMID:24550437; IEA
- PAO1 (polyamine oxidase 1): enables, EXP PMID:16778015; IEA
- PAO2 (polyamine oxidase 2): enables, EXP PMID:21081665; IEA
- PAO3 (polyamine oxidase 3): enables, EXP PMID:18583528; IEA
